# MP_ABNORMAL_RADIUS_MORPHOLOGY

Organism: Mus musculus
Source: MSigDB 2026.2.Mm, Mammalian Phenotype Ontology

any structural anomaly of the short bone of the lateral forearm

Members (85):
- Adamts17 (ADAM metallopeptidase with thrombospondin type 1 motif 17)
- Amer1 (APC membrane recruitment 1)
- Bpnt2 (3'(2'), 5'-bisphosphate nucleotidase 2)
- Ccn2 (cellular communication network factor 2)
- Cdk20 (cyclin dependent kinase 20)
- Chkb (choline kinase beta)
- Col1a2 (collagen, type I, alpha 2)
- Col2a1 (collagen, type II, alpha 1)
- Col9a2 (collagen, type IX, alpha 2)
- Cyp27b1 (cytochrome P450, family 27, subfamily b, polypeptide 1)
- Cyp51 (cytochrome P450, family 51)
- Duoxa2 (dual oxidase maturation factor 2)
- Egr2 (early growth response 2)
- Evc (EvC ciliary complex subunit 1)
- Evc2 (EvC ciliary complex subunit 2)
- Evx2 (even-skipped homeobox 2)
- Fbn1 (fibrillin 1)
- Fbn2 (fibrillin 2)
- Fgf10 (fibroblast growth factor 10)
- Fgf18 (fibroblast growth factor 18)
- Fgf3 (fibroblast growth factor 3)
- Fgf9 (fibroblast growth factor 9)
- Fgfr3 (fibroblast growth factor receptor 3)
- Flnb (filamin, beta)
- Fmn1 (formin 1)
- Foxc1 (forkhead box C1)
- Gdf5 (growth differentiation factor 5)
- Gli2 (GLI-Kruppel family member GLI2)
- Gli3 (GLI-Kruppel family member GLI3)
- Grem1 (gremlin 1, DAN family BMP antagonist)
- Hotair (HOX transcript antisense RNA (non-protein coding))
- Hoxa11 (homeobox A11)
- Hoxd11 (homeobox D11)
- Hoxd12 (homeobox D12)
- Hoxd13 (homeobox D13)
- Ifitm5 (interferon induced transmembrane protein 5)
- Ift172 (intraflagellar transport 172)
- Ift80 (intraflagellar transport 80)
- Il6st (interleukin 6 signal transducer)
- Islr (immunoglobulin superfamily containing leucine-rich repeat)
- Lgi4 (leucine-rich repeat LGI family, member 4)
- Lnpk (lunapark, ER junction formation factor)
- Lrrk1 (leucine-rich repeat kinase 1)
- Ltbp1 (latent transforming growth factor beta binding protein 1)
- Morc2a (microrchidia 2A)
- Nabp2 (nucleic acid binding protein 2)
- Nipbl (NIPBL cohesin loading factor)
- Npr2 (natriuretic peptide receptor 2)
- Ofd1 (OFD1, centriole and centriolar satellite protein)
- Pappa2 (pappalysin 2)
- Pbxip1 (pre B cell leukemia transcription factor interacting protein 1)
- Pds5b (PDS5 cohesin associated factor B)
- Phex (phosphate regulating endopeptidase homolog, X-linked)
- Phospho1 (phosphatase, orphan 1)
- Pkd1 (polycystin 1, transient receptor potential channel interacting)
- Pkdcc (protein kinase domain containing, cytoplasmic)
- Postn (periostin, osteoblast specific factor)
- Prrx1 (paired related homeobox 1)
- Pthlh (parathyroid hormone-like peptide)
- Rdh10 (retinol dehydrogenase 10 (all-trans))
- Ror2 (receptor tyrosine kinase-like orphan receptor 2)
- Rpl10a (ribosomal protein L10A)
- Rpl38 (ribosomal protein L38)
- Rspo2 (R-spondin 2)
- Runx2 (runt related transcription factor 2)
- Sc5d (sterol-C5-desaturase)
- Sfn (stratifin)
- Sfrp2 (secreted frizzled-related protein 2)
- Sik3 (SIK family kinase 3)
- Slc10a7 (solute carrier family 10 (sodium/bile acid cotransporter family), member 7)
- Slc29a4 (solute carrier family 29 (nucleoside transporters), member 4)
- Smpd3 (sphingomyelin phosphodiesterase 3, neutral)
- Socs2 (suppressor of cytokine signaling 2)
- Sox9 (SRY (sex determining region Y)-box 9)
- Sp8 (trans-acting transcription factor 8)
- Tbx15 (T-box 15)
- Tent5a (terminal nucleotidyltransferase 5A)
- Tfap2a (transcription factor AP-2, alpha)
- Tgfb2 (transforming growth factor, beta 2)
- Tnni2 (troponin I, skeletal, fast 2)
- Tram2 (translocating chain-associating membrane protein 2)
- Trp63 (transformation related protein 63)
- Vkorc1 (vitamin K epoxide reductase complex, subunit 1)
- Wnt5a (WNT family member 5A)
- Zeb1 (zinc finger E-box binding homeobox 1)

Exact source: MP:0000552
